Dysarthria
Homo sapiens, Enrichr library DisGeNET

Set type: genes associated with a disease
Resource: https://www.disgenet.org

Genes (281):
SCARB2, KLC2, SPTBN2, SNORD118, ANO10, CHRNE, AUH, ATP1A2, RUBCN, ATXN10, TOR1A, KCTD17, MAPT, VAMP1, SLC30A10, PGM3, SYT14, ATXN1, PSEN1, DNAJB6, ENTPD1, ERCC2, SNAP25, KRAS, CAMTA1,
SURF1, PLP1, PDYN, KCNC3, ERCC4, EBF3, POLR3B, CACNB4, AAAS, UROC1, NR4A2, PABPN1, ITPR1, BEAN1, KIF1C, NPC1, TMEM240, SPG11, HYCC1, ALS2, SQSTM1, PDGFB, NDUFAF6, UBQLN2, ERCC8,
PDE8B, SLC52A3, KCND3, TTPA, TANGO2, PEX10, AFG3L2, ALDH18A1, TPP1, THAP1, ADCY5, DMXL2, SIL1, ATCAY, CSTB, XRCC4, PEX2, EIF2B2, COASY, ATXN2, GLRX5, GFPT1, UBA5, ATXN8, NDUFS3,
GRID2, MRE11, NDUFA2, LYRM7, NSUN2, ARX, RERE, PANK2, DDHD2, TIMM8A, PEX16, VAPB, GRM1, PFN1, ALDH3A2, MATR3, NOP56, WDR73, SPART, MECR, TBL1XR1, VLDLR, XK, NDUFS8, SLC16A2,
SLC18A2, NDUFS7, GPT2, COLQ, ADA2, SOS2, RAF1, PSAP, FTL, CACNA1A, PCNA, SPR, VWA3B, ELOVL4, TRIM37, PRDM8, TBK1, PDE10A, CYP7B1, FBXO7, POLR3A, PIEZO2, EIF2B1, WDR81, RARS1,
SLC2A1, GRIN2A, FUS, TTC19, TGM6, MICOS13, ABHD12, MTPAP, JPH3, ATXN8OS, KCTD7, XPR1, NDUFA12, FOXRED1, NPC2, AARS2, HPRT1, BIVM-ERCC5, RIT1, VCP, SYNJ1, TARDBP, HEXB, ATP8A2, C19orf12,
TWNK, SAMD9L, PMPCA, BIN1, NDUFA9, AR, ERCC5, EZH2, SLC19A3, COX15, DCTN1, ELOVL5, EIF2B4, OPA3, CWF19L1, RNF216, GJA1, WFS1, SLC52A2, GNS, ARSA, TTBK2, FA2H, STUB1, SLC6A1,
CTC1, ZFYVE26, ERCC3, CHRNA1, SIGMAR1, NRAS, SDHA, HPCA, NDUFAF2, CA8, MTRFR, NKX2-1, PDGFRB, LZTR1, SNCAIP, VPS13A, RNASEH1, APTX, ATP13A2, MED13L, CHMP2B, HSD17B10, TTR, POLG, DCAF17,
TECPR2, RRAS, BCS1L, EIF2B5, GBA2, ATP1A3, ATP7B, KAT6B, MAN2B1, PNPLA8, SNCA, SYNE1, ZNF592, PRKRA, NDUFA10, PAX5, SLC17A5, PRICKLE1, COX10, WWOX, CP, OPTN, PPP1R15B, CLN3, GOSR2,
TBCE, COQ2, C9orf72, EEF2, DCX, HEPACAM, SACS, PRNP, SLC1A3, CCDC88C, PNPLA6, RASA2, CHD2, PLA2G6, SPG7, PIK3R5, SMS, SLC20A2, GAN, GJC2, PPP2R2B, TBP, ATM, KCNA1, KMT2B,
CHCHD10, RAI1, PTPN11, FXN, PNKD, ABCB7, EIF2B3, RTTN, DAB1, PRKCG, INPP5K, CTSF, BRAF, A2ML1, DNAJC6, SOS1, MME, TREX1, RRM2B, GJB1, REEP1, TK2, MMUT, SLC9A1, GSS,
HTRA1, NDUFS4, AP4B1, FMR1, SERPINI1, CISD2
